FOXL1 (forkhead box L1)
Homo sapiens, ChEA3 tissue library, pancreas

Content: genes co-expressed with the factor in samples of this tissue

Co-expressed genes (300):
TOR4A, HS3ST1, SPTBN2, ITGB4, LRP5, ELFN2, PCNX3, FRMD8, PLCD3, LHX1, AHRR, RPE65, AMIGO2, ADRA1B, LTBP3, NGEF, ACSL5, SLC1A5, R3HDML, TRPV2, EDAR, RXFP4, CLMP, GGTLC5P, UNC93B1,
SLCO4A1, IGFBP1, GPR39, RP11-736N17.11, FOXL2, SLC16A4, WNT7B, CDC42EP2, APLP2, SSTR5, ZNF341, MTCYBP16, ADM2, CHPF, HTR1D, PDPK2P, ABCD1, RIN1, ESPNL, TNFSF15, HPCAL1, TAS1R3, NCOR2, DUSP5P1, EPHA2,
CLIP2, AK3P5, BCAN, BMP7, TGFBR2, C11orf68, SHISA2, DHRS3, PLEC, PLA2R1, TRIOBP, BCL9L, GGT1, SLC15A1, ZBTB45P1, TNRC18, ADRA1D, ADAMTS15, PCK2, C15orf62, PCDH1, PITPNM1, SPATA25, RP11-762B21.5, TMT1B,
PLPP2, STRA6, ARAP1, SULF2, GJB4, SIGLEC16, ITGB5, PC, H3-4, IL15RA, C1orf226, FGFRL1, LGR6, PLEK2, HFE, RHOF, LAMA5, HOXA13, PARP4P1, EVPL, SLC1A1, SLC52A2, RP11-10K17.3, ZNRF2P1, FERMT1,
TTLL12, CACNG6, CTSA, MGAT4B, KLF5, OR2AL1P, ALDH3B1, SLC6A9, RP11-958N24.1, COL17A1, ACTL10, ZBTB45P2, PHB1P5, CNTNAP3, AL357140.1, TRERF1, ITGA3, IRS1, INTS1, GRIN2D, KIAA0040, DVL1, TRAF7, BCRP4, PEAR1,
FOXL2NB, AKAP1, CARD11, MEPCE, GLI2, TPCN1, PAX8, PLXNB2, OMP, PCSK6, FBXL19, EPB41L1, DDX11, AXL, SLC14A1, RP11-417J1.3, DND1P1, LIMK1, PLAU, PVRIG2P, MAP1S, RP1-290F12.3, ADGRF1, BCAR1, CPNE7,
CRLF2, KRT8P45, SBF1, TINAGL1, DNASE1L1, HRH1, TMEM129, C1QTNF8, SHH, CELSR1, SIPA1, PPAN-P2RY11, ADGRE5, ZNF628, RP11-392E22.5, SMAD6, PMEPA1, MEAK7, BCAR3, SLC26A1, IFNA1, SLC10A3, LRFN4, EGFR, SLC35E4,
NHS, GALNT5, CDC42BPB, CHERP, SLC20A1, TAPBP, SHB, DNMBP, IQSEC2, NAGS, GGT4P, ATG2A, B3GALT5, CORO1B, DPP9, NUMA1, CLSTN1, ARHGAP27, SLC4A2, HSPG2, PROB1, GMEB2, GGT3P, ITPK1, FAM3C,
ITPRID2, UGT1A10, RP11-49I11.3, KB-1269D1.8, TWF2, TUBB8P1, TINAG, CATSPER1, SLC52A3, CITED4, SLAMF6P1, ERAP2, PEX10, TMC7, PIEZO1, MUS81, NAB2, SLC16A5, GJB3, PCDHGA10, TRIM8, GJD3, SERPINE2, INPPL1, UNC5A,
STPG3, NLRX1, ABHD16B, LGALS3BP, AHNAK2, FOXD1, PNPLA6, C1orf94, GPR153, CHAC1, SAMD10, NLRP3P1, STEAP2, SNORC, FHL2, TBL3, SSH3, SLC67A1-AS, GHDC, NCDN, ALG12, ORAI1, LMNA, ADAMTSL5, PYCR1,
MALL, ARRB1, AGRN, RP11-927P21.4, MEGF6, KRT19, EFNB1, PKD1P1, SHMT2, ARHGAP26, AP5B1, NR2F2, B3GNT3, DTX2, RP11-474N8.9, PTPN23, ARHGAP23, DCBLD2, CPT1A, MYEOV, TMEM139, TLR6, XYLT2, CPTP, MAP3K11,
CTD-2228K2.1, AC011530.4, ALG1L6P, SOX13, PLOD3, RHBDF1, RP13-122B23.9, FLYWCH1, MPRIP, SCAF1, GREB1L, TUT1, CLCN7, JADE2, RP11-324F21.1, CCDC85B, SLC2A4RG, RP11-565P22.6, VTI1BP4, SLC7A5, RBCK1, TNFRSF6B, SACK1H, MARVELD1, PFKP
